abnormal vasoconstriction
Mus musculus, Mouse Genome Informatics, Mammalian Phenotype annotations of single-gene genotypes

anomaly in the narrowing of the blood vessels by smooth muscle contraction

Identifier: MP:0000250
Synonyms: abnormal vascular smooth muscle contraction
Parent terms: is a abnormal vascular smooth muscle physiology; is a abnormal muscle contractility
Child terms with annotated genes: increased vasoconstriction (22); decreased vasoconstriction (22)

Genes whose perturbation gives this phenotype (13):
- Rora (RAR-related orphan receptor alpha): Rora<sg>/Rora<sg> PMID:11964376
- Agtr2 (angiotensin II receptor, type 2): Agtr2<tm1Gsb>/Y PMID:10373225
- Poldip2 (polymerase (DNA-directed), delta interacting protein 2): Poldip2<Gt(IST12080D9)Tigm>/Poldip2<+> PMID:23825363
- Uts2r (urotensin 2 receptor): Uts2r<tm1Djbe>/Uts2r<tm1Djbe> PMID:12770952
- Adra2b (adrenergic receptor, alpha 2b): Adra2b<tm1Gsb>/Adra2b<tm1Gsb> PMID:8670422
- Avpr1a (arginine vasopressin receptor 1A): Avpr1a<tm1Gzt>/Avpr1a<tm1Gzt> PMID:16682631
- Cav1 (caveolin 1, caveolae protein): Cav1<tm1Mls>/Cav1<tm1Mls> PMID:11457855; Cav1<tm1Kur>/Cav1<tm1Kur> PMID:11498544
- Slc4a7 (solute carrier family 4, sodium bicarbonate cotransporter, member 7): Slc4a7<Gt(40G1)Cmhd>/Slc4a7<Gt(40G1)Cmhd> PMID:21947296
- Vim (vimentin): Vim<tm1Cba>/Vim<tm1Cba> PMID:9294120
- Kcnk6 (potassium inwardly-rectifying channel, subfamily K, member 6): Kcnk6<tm1Tigm>/Kcnk6<tm1Tigm> PMID:21876070
- Kcnmb1 (potassium large conductance calcium-activated channel, subfamily M, beta member 1): Kcnmb1<tm1Rwa>/Kcnmb1<tm1Rwa> PMID:11057658
- Trpc6 (transient receptor potential cation channel, subfamily C, member 6): Trpc6<tm1Lbi>/Trpc6<tm1Lbi> PMID:16055711
- Npy1r (neuropeptide Y receptor Y1): Npy1r<tm1Tped>/Npy1r<tm1Tped> PMID:9623984

Further genes annotated to more specific terms (37):
- Arhgap18 (Rho GTPase activating protein 18)
- Rgs2 (regulator of G-protein signaling 2)
- Cacna1h (calcium channel, voltage-dependent, T type, alpha 1H subunit)
- Adra1b (adrenergic receptor, alpha 1b)
- Adra1a (adrenergic receptor, alpha 1a)
- Appl1 (adaptor protein, phosphotyrosine interaction, PH domain and leucine zipper containing 1)
- Ren1 (renin 1 structural)
- Or51e1 (olfactory receptor family 51 subfamily E member 1)
- Pdc (phosducin)
- Bmal1 (basic helix-loop-helix ARNT like 1)
- Arhgap42 (Rho GTPase activating protein 42)
- P2ry6 (pyrimidinergic receptor P2Y, G-protein coupled, 6)
- Fgf2 (fibroblast growth factor 2)
- Asic2 (acid-sensing ion channel 2)
- Lepr (leptin receptor)
- Kcna5 (potassium voltage-gated channel, shaker-related subfamily, member 5)
- Hprt1 (hypoxanthine phosphoribosyltransferase 1)
- Ddah1 (dimethylarginine dimethylaminohydrolase 1)
- Apex1 (apurinic/apyrimidinic endonuclease 1)
- Il10 (interleukin 10)
- Col3a1 (collagen, type III, alpha 1)
- Cyp2j5 (cytochrome P450, family 2, subfamily j, polypeptide 5)
- Ppp1r14a (protein phosphatase 1, regulatory inhibitor subunit 14A)
- Arhgef12 (Rho guanine nucleotide exchange factor 12)
- Ptger2 (prostaglandin E receptor 2 (subtype EP2))
- Myh11 (myosin, heavy polypeptide 11, smooth muscle)
- Mirc32
- Atp2b4 (ATPase, Ca++ transporting, plasma membrane 4)
- Smtn (smoothelin)
- Nos3 (nitric oxide synthase 3, endothelial cell)
- Smtnl1 (smoothelin-like 1)
- Ncf1 (neutrophil cytosolic factor 1)
- Bmpr2 (bone morphogenetic protein receptor type 2)
- Acta2 (actin alpha 2, smooth muscle, aorta)
- Stk39 (serine/threonine kinase 39)
- Cul3 (cullin 3)
- Esr2 (estrogen receptor 2 (beta))
